Organism: Candida dubliniensis CD36
Source: Gene Ontology annotations
Aspect: biological process
Evidence codes: IEA electronic annotation

Genes annotated directly: acts upstream of or within, IEA (9):
- CD36_26170 (uncharacterized protein)
- BNI1 (formin)
- SLA2 (Sla2p)
- SCP1 (Scp1p)
- ABP2 (Abp2p)
- CD36_41840 (F-actin-capping protein subunit beta)
- RHO3 (Rho family GTPase)
- CD36_16250 (epsin)
- BNR1 (Bnr1p)

Further genes annotated to more specific terms (27):
- ARC15 (Arc15p)
- ARC18 (Arc18p)
- ARC19 (Arc19p)
- ARC35 (Arc35p)
- ARC40 (Arc40p)
- ARP3 (actin-related protein 3)
- BZZ1 (Bzz1p)
- CBK1 (serine/threonine protein kinase)
- CD36_00310 (uncharacterized protein)
- CD36_06270 (uncharacterized protein)
- CD36_21070 (uncharacterized protein)
- CD36_32810 (uncharacterized protein)
- CDC14 (phosphoprotein phosphatase)
- COF1 (cofilin)
- END3 (End3p)
- IQG1 (Iqg1p)
- KIN2 (serine/threonine protein kinase)
- MLC1 (Mlc1p)
- MYO2 (myosin 2)
- MYO5 (myosin 5)
- PFY1 (profilin)
- RHO2 (Rho family GTPase)
- RVS161 (amphiphysin-like protein)
- RVS162 (Rvs162p)
- SAC6 (fimbrin)
- SLM2 (phosphatidylinositol 4,5-bisphosphate-binding protein)
- TPM2 (tropomyosin)

GO term: actin cytoskeleton organization
A process that is carried out at the cellular level which results in the assembly, arrangement of constituent parts, or disassembly of cytoskeletal structures comprising actin filaments and their associated proteins.
Identifier: GO:0030036
Synonyms: actin cytoskeleton organisation
Parent terms: is a cytoskeleton organization; is a actin filament-based process
Child terms with annotated genes: actin filament organization (15); cortical actin cytoskeleton organization (16); establishment or maintenance of actin cytoskeleton polarity (4); actomyosin structure organization (11); mating projection actin fusion focus assembly (4)
